USF2 (Homo sapiens): relations recorded in MSigDB transcription factor motif sets

USF2 has its expression controlled by HIF1A; NRF1; PAX4.